Disease: common wart
Species: Xenopus tropicalis
Database: Alliance of Genome Resources disease annotations
Description: A viral infectious disease that results in infection located in skin, has material basis in human papillomavirus (types 2 and 4). This infection is characterized by a raised wart with roughened surface, most common on hands, but can grow anywhere on the body.
Identifier: DOID:11165
Parent terms: is a Human papillomavirus infectious disease
Evidence codes: IEA electronic annotation

Associated genes (1):
- mhc2-dab (major histocompatibility complex, class II, DA beta): implicated via orthology, IEA based on HLA-DQB1 (Hsa)
